Organism: Sus scrofa
Source: Gene Ontology annotations
Aspect: biological process
Evidence codes: IEA electronic annotation

Genes annotated directly (1):
- PRICKLE1 (prickle planar cell polarity protein 1): involved in, IEA

GO term: focal adhesion disassembly
The disaggregation of a focal adhesion into its constituent components. A focal adhesion is a complex of intracellular signaling and structural proteins that provides a structural link between the internal actin cytoskeleton and the ECM, and also functions as a locus of signal transduction activity.
Identifier: GO:0120181
Parent terms: is a cell-substrate junction disassembly
